Set: Vision Disorders
Species: Homo sapiens
Database: Harmonizome dataset CTD Gene-Disease Associations
Link: http://ctdbase.org/detail.go?type=disease&acc=MESH:D014786
Set type: disease
Association: gene-disease associations by manual literature curation
Measurement: association by literature curation

Genes (946):
TSEN54 TSEN34 TSEN2 TTPA CASP3 TNF CYP3A4 BCL2 IL6 ABCB1 CAT SLC22A2 BAX KCNH2 IL1B RELA FOS IFNG SOD2 TP53 VEGFA GSTP1 NOS2 CDKN1A CCL2
PRL JUN MAPK1 PTGS2 FAS PARP1 CYP1A2 CXCL8 BCL2L1 MAPK3 CASP9 CYP2C19 CYP2D6 AKT1 DDIT3 GFAP ABCC1 NFKB1 EGR1 CCND1 IL1A HMOX1 CASP7 CASP8 BDNF
TGFB1 TAGLN GADD45A CYP2C9 NR3C1 POMC GSK3B ALDH1A1 APP CDKN1B CYP3A5 MYC HSPA5 IL10 MAPK8 NUPR1 SOD1 SLC2A3 HTR2C PTGS1 CTNNB1 DRD2 NFKBIA MCL1 CYP2E1
BIRC5 MAPK14 S100A4 NTRK2 EGFR TNFSF10 TAC1 MMP9 GPX1 ALB VCAM1 NQO1 H2AX INHBE CLU IL4 MAPT NGF CD44 MPO PLAT GSTM1 ATF3 CYP2C8 GAP43
IL2 NR1I2 PPARG ICAM1 CCL5 POR FSHB IGF1 SLC2A1 AGT MMP3 DEPP1 NRP1 TNFRSF10B SLC22A1 ASNS SERPINE1 MMP2 ASAH1 STAT3 TNNI3 ABCG2 ATF5 CDH1 COL1A1
ABCC2 LHB RB1 SLC22A5 CCNE1 SLC6A4 BBC3 CYP1A1 NOS3 HIF1A CDK2 FABP1 FGF2 MAP2K2 GAL FN1 CFLAR SERPINA3 GRIN2B HTR3A NOS1 HSPD1 CCNB1 EIF4EBP1 VDR
TH CNR1 LOX CXCL10 SLC22A3 XBP1 MAP2K1 BID CDA PCNA CCNA2 PLA2G4A PRKCE ABCC3 TNFRSF11B APOE CTSD GJA1 CKB GAD1 SCD CEBPB GDPD3 UGT1A1 CRH
TUBB3 NFE2L2 CCND3 MDM2 CREB1 GRIA1 CDK1 NPY INSIG1 GUCY1B1 BRCA1 BAK1 DRD1 HSPB1 CYCS PPP1R1B EGR2 CXCL1 NR0B2 HTRA1 GCLC MKI67 HSPA8 MGMT HMGCS1
ATF4 GRIA3 JUNB NDUFV2 HSPA9 ATP5F1B C3 COL6A3 BAD BNIP3 ATP2A2 EPHX1 TFAP2A ST13 TPI1 GABRA1 GRIN1 YWHAE PRKCB UNG CSF2 ATP1A1 HPN CDK5 SLC6A2
BECN1 HBB ATF2 F2 ABCC4 ODC1 TYMP RRM2 RGS4 GOT2 FASN GRIN2A NDUFS8 HSPA1A MTOR EDNRB GAD2 HERPUD1 FOSB ACHE SGK1 SNCA LAMP2 F3 ABCC5
SLC22A7 GSR DHFR E2F1 PRDX2 GRIA2 WIPI1 GDNF CTSB LCN2 AP1S1 COX6A1 S100A9 GCLM TXNRD1 CES2 CALB2 TOP2A GDF15 EDN1 MARCKS TEK UCHL1 JAK1 RGS2
TNFAIP3 CASP6 ACO2 CYC1 PCOLCE HRAS MAOB MAPK10 HTR1A ITGB1 VGF HTR2A PPARA THBS1 XIAP PRKCD FNBP1 CYBA DCAF8 TGFA DUSP1 COL6A2 BIRC2 SLC1A2 GH1
UQCRC1 TK2 SYP KRT8 IGFBP3 MT2A SLC31A1 LSS ITPR1 CYP19A1 PER1 COMT MSMO1 LEP PPP1R15A LDLR COX5B SRGN FNDC4 EIF2S1 TGFB2 OPRM1 CALCA SRC GSTT1
MAPK9 PROC PTGDS GRIK2 CRYAB PRKCZ CTSL CXCR4 BMP4 ARC ERBB2 FDFT1 MRPS18B TUBB4B AKT2 SLC3A2 SULT1A1 IGFBP5 ID2 CDC25A UGT1A6 KCNJ3 TJP3 DDIT4 ISLR
FASLG SAT1 TFRC CALR VDAC1 PLTP GNAI2 CX3CL1 CDKN2C BAG3 PDYN INS AIFM1 DCN HSD17B4 PSAP CSNK2A1 SLC47A1 PENK STMN1 CP STAT6 SLC6A6 EPO STAR
PTK2 DBH KRT17 DHCR24 RELN TNC ANXA3 CDK4 THY1 DUSP6 CEBPA S100A11 ECHS1 BCL2L11 AIF1L FADS2 ATP5F1D DPYSL3 HPRT1 SLC6A3 TSHB NEFH ADORA2A SPP1 TIMP1
BIRC3 REL G0S2 CCNB2 DRD3 CDC6 EGR3 CYP1B1 EFNB3 ARG2 IL1RN SLC2A4 CCL3 LMNA UGT2B17 GABRG2 ITGA5 NES AP2M1 CRP EIF2AK3 STAT5A NDUFS1 GLS MAP1LC3B
PRC1 CDKN2A NDUFB6 MBP DLAT CASP4 CD36 CCND2 NDUFS2 SIVA1 GAPDH VWF NR4A2 ARL6IP5 PTEN PON1 G6PD CCR5 TPM1 PDPK1 SP1 BTG2 ANXA4 PDIA4 CHRNB2
DCXR COX5A MAP2 AVP ADORA1 XDH GRIK5 SLC1A1 SLC17A7 NGFR TRIM22 CAV1 PDLIM7 IRF9 RAMP1 PHYH PMAIP1 NTF3 PRNP TPD52L1 EIF4E TAT COX7A2 SREBF1 YWHAB
SLC20A1 SQSTM1 TUBA4A EZR APOC1 GRB7 NR2F1 SLC30A1 GRN CHRNA4 NINJ1 TIMP3 S100A8 ECH1 PMP22 MPZL1 GPX2 RARA RHOA MX1 BAG1 TYMS PTGES APEX1 STBD1
MAPKAPK3 CAMK2B CYP26B1 ACACA FANCC NDUFA5 IFI6 VLDLR PHB1 IL23A SLC6A8 GABRD COX7B DDR2 CDC25B ITGA2 NFAT5 IER3 ENC1 COL11A1 ALAS2 HOMER1 AHNAK NDUFAB1 COCH
FXYD3 MRPL2 ANXA1 HSPA1L GSTM2 PDE4B GSTA2 ATXN3 MAP1LC3A SYN2 FKBP1B BTG1 KLF4 AKR7A3 GSTA3 RPL6 NR1I3 APOA4 ERCC1 KCNMA1 PF4 NFIB TAGLN3 MAP3K8 CRY1
KCNA5 LDB2 CD151 UBA52 GPX3 HSPA1B CHRNA3 ME1 BSCL2 B2M CYP2B6 MAOA FHL2 NDUFA10 NDUFA9 MLX NAMPT UBE2C ABCB11 H4C3 VCAN DUT ALCAM ACAT1 ATP5F1E
DPYD ESR1 YWHAZ NDRG2 AURKA CYP11A1 NFE2L1 EIF4B HPCAL1 PPP1CA HSPE1 HLA-G DDX50 APOA1 RORA PPP3CA PROM1 ATP5PO MTHFD2 FMO1 TRIB3 OXT HMGB1 MANBA SFXN1
CCNE2 FLT1 CHEK1 PDIA3 HMGCS2 MXI1 PECR CPT1A GPT ATM CRIP2 GSK3A PDHB YWHAH TCF4 TKT NPY1R CDCA7 NDUFB3 HNRNPL CPT2 TUBB PSEN1 UCP2 TIMP2
KLF6 INHA COL4A2 STOM HRK G6PC1 TOR1A BUB3 RBPMS TRIM2 PCDH7 KRT7 RRAS2 KCNJ8 MAP3K1 BNIP3L JUND XRCC1 RXRG TOP1 STC2 GRPEL1 NBN ILK SPON1
HNRNPH1 PGRMC1 HCN4 AKR1C1 EPRS1 C1S CEBPD ISYNA1 HMBS CASP1 ALDOC CXCL2 GJB2 IGFBP4 SULT2A1 BMP2K MAFF PIGA FOSL2 EPOR HSPA2 ABCG1 PLG PLPP3 DKK1
PTK2B TRMT44 TPD52 GATA3 LDHB PPP2R5C PFDN5 ACO1 SEPTIN4 DNASE1 RAD51 CA2 REN CALD1 IFITM1 GRM1 AK1 ADCYAP1 SIGMAR1 NR4A1 SERPINH1 DLST SLCO1A2 SLC32A1 MACROH2A1
MDK PPL ANXA2 CAMK2A NQO2 RAC1 CD38 CHRM5 EOMES REV1 RASGRF1 THNSL2 PCCB EGF SLC16A6 TOB1 PDXK APOB TERT CCNG1 NPPB BARD1 FBLN1 TMEM97 SRM
EEF1G UQCRB BCL6B MFN2 ATP5F1C TIMM23 SLC17A6 CDC37 KRT19 AR WARS1 ITGB5 PAWR HMGCR NDUFS5 KIF3A TMED9 SDHC DDC SERPINB2 IRS1 NCOA3 SERPING1 MCAM IGF2
CYP26A1 SMOX CPE HSF1 NDUFB2 UROD PIK3C2A OPA1 HMGN1 EFEMP2 TMPRSS4 TIMM17B NEFL IGFBP2 AFP LCK GEM POSTN COL3A1 NDUFS4 NFATC4 SEC31A BMAL1 GAMT GSTZ1
DUSP10 HMGB2 LIF BHLHE40 CREM GSN TUBA3C TUBG1 TRIM63 CDC14B COLEC12 PPP1R2 HSP90B1 FOXO1 SERPINE2 ACTC1 SOCS3 ALDOA IL5 AHR SELE KCNJ6 MYOD1 ADCY6 DYNC1H1
MAPK7 PSD3 ERP29 PARK7 GABRB3 NAT1 UGT1A8 TLR4 IFRD1 SREBF2 FBXL3 EIF5A BCAT1 ATP7A ACACB LYN PLP1 DAP3 ATP5MC3 HINT1 INA SLK DDAH2 NEXN LGALS1
STAT1 CES1 PFKP PHLDA3 FDPS AKR1B1 NPPA VIM SDHB PAK2 PFN1 SLC6A12 CSTF3 S100A1 CEACAM1 PPIA PAFAH1B2 FLNB CDH2 ANPEP IDH2 TRH KRAS AADAT CDKN1C
FOXP3 GSTM3 ETS2 WNT5A IDI1 INHBA ACTB KCND2 BGLAP FGFR1 P4HA2 MMP14 DUSP4 FUBP1 FXR2 FER PEX1 TAF5L SLC16A1 TK1 MEF2C POU5F1 GABRA4 GNAS PGD
FKBP5 CASP12 CDH3 TF CD274 SCARB1 PPM1B TFAP2C UBE2D3 CTH IL15RA SLC22A6 EIF2B1 ALAD KLHL28 ATP5F1A RBL2 LBP NREP EFNB1 PROS1 SLC29A1 SPTBN1 EFHD1 GRINA
FABP4 KCNK1 PIR ISG15 AKR1C3 GBP1 NFATC3 SET PPP3R1 BMP7 ACAT2 NDUFB7 TEX261 REM2 APEX2 RND2 TJP1 GADD45G HSP90AA1 COL1A2 CD74 FANCG ARF1 CLIC1 FCGR2B
RAD23A FZD1 PBK TCF7L2 SST CXCL12 SPARC PDGFA GSTA1 ALDH2 NEDD9 LITAF HMMR HDC IFIT1 CST3 UBC SOX4 OPRL1 RUNX3 PINK1
